# ADALIMUMAB-ADBM

Organism: Homo sapiens
Source: DGIdb

Targets (33):
- ALPL (alkaline phosphatase, biomineralization associated): PharmGKB
- ATG16L1 (autophagy related 16 like 1): PharmGKB
- ATG5 (autophagy related 5): PharmGKB
- ATP5F1E (ATP synthase F1 subunit epsilon): PharmGKB
- CASP9 (caspase 9): PharmGKB
- CCNY (cyclin Y): PharmGKB
- CD40LG (CD40 ligand): PharmGKB
- CERS6 (ceramide synthase 6): PharmGKB
- CRP (C-reactive protein): PharmGKB
- EMSY (EMSY transcriptional repressor, BRCA2 interacting): PharmGKB
- EYA4 (EYA transcriptional coactivator and phosphatase 4): PharmGKB
- FCGR2B (Fc gamma receptor IIb): PharmGKB
- HFE (homeostatic iron regulator): PharmGKB
- HLA-DRB1 (major histocompatibility complex, class II, DR beta 1): PharmGKB
- HLA-E (major histocompatibility complex, class I, E): PharmGKB
- IL13 (interleukin 13): PharmGKB
- IL27 (interleukin 27): PharmGKB
- IL6 (interleukin 6): PharmGKB
- IVL (involucrin): PharmGKB
- KLRD1 (killer cell lectin like receptor D1): PharmGKB
- NFATC2 (nuclear factor of activated T cells 2): PharmGKB
- NFKBIA (NFKB inhibitor alpha): PharmGKB
- NR1I2 (nuclear receptor subfamily 1 group I member 2): PharmGKB
- PTGER4 (prostaglandin E receptor 4): PharmGKB
- SLC9A8 (solute carrier family 9 member A8): PharmGKB
- TANK (TRAF family member associated NFKB activator): PharmGKB
- TF (transferrin): PharmGKB
- TLR2 (toll like receptor 2): PharmGKB
- TLR9 (toll like receptor 9): PharmGKB
- TNF (tumor necrosis factor): inhibitor; ChEMBL, TEND, TTD, TdgClinicalTrial
- TNFRSF1B (TNF receptor superfamily member 1B): PharmGKB
- VEGFA (vascular endothelial growth factor A): PharmGKB
- ZNF816 (zinc finger protein 816): PharmGKB
